Structure: adult alpha'/beta' Kenyon cell
Species: Drosophila melanogaster
Database: Alliance of Genome Resources curated wild-type expression
Description: Mushroom body neuron of the adult that bifurcates at the anterior end of the pedunculus, projecting into the mushroom body alpha'-lobe and beta'-lobe (Lee et al., 1999; Tanaka et al., 2008). It develops from a larval alpha'/beta' Kenyon cell with little alteration during metamorphosis (Lee et al., 1999). In the pedunculus, the alpha' and beta' neurons occupy an intermediate stratum between the gamma axons at the periphery and the alpha/beta neurons at the core (Tanaka et al., 2008; Li et al., 2020). Most arborize in the main calyx, with a subset arborizing in the lateral accessory calyx (Marin et al., 2020). There is a total of around 340 of these cells per hemisphere (Li et al., 2020).
Identifier: FBbt:00049834
Synonyms: adult alpha'/beta' KC; adult alpha'/beta' neuron; adult KCa'b'; adult mushroom body alpha'/beta' neuron; adult mushroom body alpha-prime/beta-prime Kenyon cell; adult mushroom body alpha-prime/beta-prime neuron
Parent terms: is a adult Kenyon cell; is a alpha'/beta' Kenyon cell
Child terms with annotated genes: alpha'/beta' anterior-posterior Kenyon cell (2); alpha'/beta' middle Kenyon cell (1)

Genes expressed here (1):
- dnc (dunce): (adult stage, in situ reporter) PMID:32102921

Further genes annotated to more specific terms (2):
ChAT, ey
